# panobinostat

Organism: Homo sapiens
Source: Harmonizome dataset GeneRIF Biological Term Annotations
Set type: biological term
Association: gene-biological term associations from literature-supported statements describing functions of genes
Measurement: association by literature curation

Genes (7):
- BRCA1 (BRCA1 DNA repair associated)
- CCL17 (C-C motif chemokine ligand 17)
- CHEK1 (checkpoint kinase 1)
- DNMT1 (DNA methyltransferase 1)
- EZH2 (enhancer of zeste 2 polycomb repressive complex 2 subunit)
- RAD51 (RAD51 recombinase)
- SP1 (Sp1 transcription factor)
